# Gastrointestinal arteriovenous malformation

Organism: Homo sapiens
Source: Human Phenotype Ontology gene annotations

An anomalous configuration of blood vessels that shunts arterial blood directly into veins without passing through the capillaries and that is located in the gastrointestinal tract.

Genes with this phenotype in their diseases (5):
- ACVRL1 (activin A receptor like type 1): telangiectasia, hereditary hemorrhagic, type 2 (OMIM:600376); Hereditary hemorrhagic telangiectasia (ORPHA:774, occasional)
- ENG (endoglin): Hereditary hemorrhagic telangiectasia (ORPHA:774, occasional); telangiectasia, hereditary hemorrhagic, type 1 (OMIM:187300)
- GDF2 (growth differentiation factor 2): Hereditary hemorrhagic telangiectasia (ORPHA:774, occasional)
- GLMN (glomulin): Glomuvenous malformation (ORPHA:83454, very rare)
- SMAD4 (SMAD family member 4): Hereditary hemorrhagic telangiectasia (ORPHA:774, occasional)

Identifier: HP:0002629
Synonyms: GI arteriovenous malformation
Parent terms: is a Abnormal gastrointestinal vascular morphology; is a Arteriovenous malformation
